retinitis pigmentosa 62
Mus musculus, Alliance of Genome Resources disease annotations

A retinitis pigmentosa that has material basis in mutation in the MAK gene on chromosome 6p24.2.

Identifier: DOID:0110380
Synonyms: MAK-RELATED CONDITION; MAK-RELATED DISORDERS; MAK-RELATED RETINOPATHY; RP62
Parent terms: is a autosomal recessive disease; is a retinitis pigmentosa
Evidence codes: IEA electronic annotation

Associated genes (1):
- Mak (male germ cell-associated kinase): implicated via orthology, IEA based on MAK (Hsa)
